# SARS coronavirus nsp3-pp1a/pp1ab (gene: orf1ab) from Virus-Host PPI P-HIPSTer 2020

Organism: Homo sapiens
Source: Enrichr library COVID-19 Related Gene Sets 2021
Set type: gene sets from coronavirus studies: infection signatures, host interactors and screen hits
Resource: https://maayanlab.cloud/covid19/

Genes (116):
- NEDD8 (NEDD8 ubiquitin like modifier)
- STAT1 (signal transducer and activator of transcription 1)
- FRMPD3 (FERM and PDZ domain containing 3)
- SDE2 (spliceosome associated SDE2)
- BAG3 (BAG cochaperone 3)
- ASPSCR1 (ASPSCR1 tether for SLC2A4, UBX domain containing)
- UBD (ubiquitin like modifier D)
- BRCA1 (BRCA1 DNA repair associated)
- IQUB (IQ motif and ubiquitin domain containing)
- ATXN3 (ataxin 3)
- SUMO2 (small ubiquitin like modifier 2)
- DDI2 (DDI proteasomal shuttling factor 2)
- RNF2 (ring finger protein 2)
- FERMT2 (FERM domain containing kindlin 2)
- SUMO1 (small ubiquitin like modifier 1)
- SF3A1 (splicing factor 3a subunit 1)
- PTK2 (protein tyrosine kinase 2)
- GRB2 (growth factor receptor bound protein 2)
- TMUB2 (transmembrane and ubiquitin like domain containing 2)
- LILRB1 (leukocyte immunoglobulin like receptor B1)
- EPB41L4A (erythrocyte membrane protein band 4.1 like 4A)
- ANKUB1 (ankyrin repeat and ubiquitin domain containing 1)
- USP48 (ubiquitin specific peptidase 48)
- FRMD6 (FERM domain containing 6)
- FRMD7 (FERM domain containing 7)
- SQSTM1 (sequestosome 1)
- UBQLN3 (ubiquilin 3)
- NPLOC4 (NPL4 homolog, ubiquitin recognition factor)
- FN1 (fibronectin 1)
- PRKCZ (protein kinase C zeta)
- SUMO3 (small ubiquitin like modifier 3)
- MAP3K1 (mitogen-activated protein kinase kinase kinase 1)
- ESR1 (estrogen receptor 1)
- NBR1 (NBR1 autophagy cargo receptor)
- YWHAQ (tyrosine 3-monooxygenase/tryptophan 5-monooxygenase activation protein theta)
- ATM (ATM serine/threonine kinase)
- PAICS (phosphoribosylaminoimidazole carboxylase and phosphoribosylaminoimidazolesuccinocarboxamide synthase)
- NUB1 (negative regulator of ubiquitin like proteins 1)
- UBA52 (ubiquitin A-52 residue ribosomal protein fusion product 1)
- EPB41L3 (erythrocyte membrane protein band 4.1 like 3)
- VCP (valosin containing protein)
- PTPN14 (protein tyrosine phosphatase non-receptor type 14)
- OASL (2'-5'-oligoadenylate synthetase like)
- FRMD1 (FERM domain containing 1)
- EPB41 (erythrocyte membrane protein band 4.1)
- UBQLN1 (ubiquilin 1)
- YWHAB (tyrosine 3-monooxygenase/tryptophan 5-monooxygenase activation protein beta)
- YWHAG (tyrosine 3-monooxygenase/tryptophan 5-monooxygenase activation protein gamma)
- UHRF2 (ubiquitin like with PHD and ring finger domains 2)
- SRC (SRC proto-oncogene, non-receptor tyrosine kinase)
- EPB41L5 (erythrocyte membrane protein band 4.1 like 5)
- TMUB1 (transmembrane and ubiquitin like domain containing 1)
- SFN (stratifin)
- APP (amyloid beta precursor protein)
- FRMD8 (FERM domain containing 8)
- DDI1 (DDI proteasomal shuttling factor 1)
- UBL4B (ubiquitin like 4B)
- UBQLN4 (ubiquilin 4)
- ZFAND4 (zinc finger AN1-type containing 4)
- UBB (ubiquitin B)
- EZR (ezrin)
- ARHGEF4 (Rho guanine nucleotide exchange factor 4)
- UBXN1 (UBX domain protein 1)
- SHARPIN (SHANK associated RH domain interactor)
- STAT3 (signal transducer and activator of transcription 3)
- RBL1 (RB transcriptional corepressor like 1)
- PTPN21 (protein tyrosine phosphatase non-receptor type 21)
- RBCK1 (RANBP2-type and C3HC4-type zinc finger containing 1)
- FAF1 (Fas associated factor 1)
- YWHAH (tyrosine 3-monooxygenase/tryptophan 5-monooxygenase activation protein eta)
- BAG6 (BAG cochaperone 6)
- UBQLN2 (ubiquilin 2)
- FERMT3 (FERM domain containing kindlin 3)
- RB1 (RB transcriptional corepressor 1)
- RBL2 (RB transcriptional corepressor like 2)
- RAD23B (RAD23 nucleotide excision repair protein B)
- USP11 (ubiquitin specific peptidase 11)
- UIMC1 (ubiquitin interaction motif containing 1)
- RAD23A (RAD23 nucleotide excision repair protein A)
- ISG15 (ISG15 ubiquitin like modifier)
- SAP18 (Sin3A associated protein 18)
- JAK2 (Janus kinase 2)
- UBL5 (ubiquitin like 5)
- UBTD1 (ubiquitin domain containing 1)
- USP15 (ubiquitin specific peptidase 15)
- PTPN4 (protein tyrosine phosphatase non-receptor type 4)
- UBFD1 (ubiquitin family domain containing 1)
- ITGA4 (integrin subunit alpha 4)
- HGS (hepatocyte growth factor-regulated tyrosine kinase substrate)
- MSN (moesin)
- FRMPD4 (FERM and PDZ domain containing 4)
- UBC (ubiquitin C)
- NFATC2IP (nuclear factor of activated T cells 2 interacting protein)
- YWHAE (tyrosine 3-monooxygenase/tryptophan 5-monooxygenase activation protein epsilon)
- FAU (FAU ubiquitin like and ribosomal protein S30 fusion)
- EPB41L1 (erythrocyte membrane protein band 4.1 like 1)
- UHRF1 (ubiquitin like with PHD and ring finger domains 1)
- UBTD2 (ubiquitin domain containing 2)
- SNX31 (sorting nexin 31)
- TLN2 (talin 2)
- PSMD4 (proteasome 26S subunit ubiquitin receptor, non-ATPase 4)
- JAK1 (Janus kinase 1)
- RPS27A (ribosomal protein S27a)
- UBXN6 (UBX domain protein 6)
- YWHAZ (tyrosine 3-monooxygenase/tryptophan 5-monooxygenase activation protein zeta)
- CD8A (CD8 subunit alpha)
- HERPUD2 (HERPUD family member 2)
- NF2 (NF2, moesin-ezrin-radixin like (MERLIN) tumor suppressor)
- UBQLNL (ubiquilin like)
- GABARAPL2 (GABA type A receptor associated protein like 2)
- FRMD4B (FERM domain containing 4B)
- FRMD3 (FERM domain containing 3)
- HERPUD1 (homocysteine inducible ER protein with ubiquitin like domain 1)
- EPS15 (epidermal growth factor receptor pathway substrate 15)
- BRAF (B-Raf proto-oncogene, serine/threonine kinase)
- MYH9 (myosin heavy chain 9)
